Organism: Danio rerio
Source: FishEnrichr library GO Biological Process 2018
Set type: genes annotated to a Gene Ontology biological process

Genes (36):
chrna1, chrna10a, chrna2a, chrna2b, chrna3, chrna5, chrna6, chrna7a, chrna9a, chrnb3a, chrnb3b, chrnd, chrne, chrng, gabra1, gabra3, gabra4, gabra5, gabrp, gabrr2a, gabrr2b, gabrr3a, gabrz, htr3a, htr3b,
LOC101882451, lrrc8aa, lrrc8ab, lrrk2, pidd1, si:ch211-256e16, si:ch211-39a7, si:dkey-162b23, si:zfos-323e3, trpa1a, trpa1b

Gene set: nnr
